HYDROXYCHLOROQUINE-UP SARS-COV-2-UP-Cluster-1
Homo sapiens, Enrichr library Enrichr Users Contributed Lists 2020

Set type: gene lists contributed by users
Resource: https://maayanlab.cloud/Enrichr

Genes (121):
CXCL1, IRF1, PARP9, IFIT1, PSMB8, PARP12, IFIT1B, APOL3, ZNFX1, CXCL2, MAFF, USP41P, PARP14, MLKL, MYD88, GBP2, NAMPT, ISG15, DCP1A, STAT1, CD274, APOL2, CNP, USP18, CXCL3,
SAMD9L, IL15RA, SP140L, TAP1, SP110, GBP3, EPSTI1, F3, IRF7, PNPT1, THEMIS2, PYHIN1, NUB1, IFI44L, DDX60, IFI44, GMPR, PLSCR1, NLRC5, SP140, APOL6, TRIM25, OAS3, TRAFD1, APOBEC3B,
IDO1, APOBEC3F, PSME2, CXCL11, TMEM140, UBE2L6, IFITM3, IER3, APOBEC3D, OPTN, CMPK2, SAT1, XRN1, MNDA, RNF213, PSMB10, CCL5, NMI, GBP5, RNF19B, TNFSF13B, CXCL10, PSMB9, APOBEC3G, IFITM2,
OAS2, B4GALT5, TDRD7, DUSP5, DTX3L, TNFSF10, LYN, APOL4, ADAR, MX2, SOD2, IFI35, ISG20, MX1, IFIT2, NFKBIA, CASP1, IFITM1, LAP3, APOL1, BATF2, TNFAIP3, IFIT3, MT1X, UPP1,
BST2, PPM1K, CCL2, IFIH1, RTP4, EREG, GBP1, XAF1, FN1, UBA7, STAT2, APOBEC3H, CH25H, RSAD2, EIF2AK2, TRIM21, MT2A, OASL, AKR1B1, IL6, OAS1
